LINC00349
Homo sapiens, Enrichr library lncHUB lncRNA Co-Expression

Set type: genes whose expression correlates most with the named gene across public RNA-seq samples
Resource: https://amp.pharm.mssm.edu/lnchub/

Genes (100):
AIMP1, AKAP6, ALX1, ANGPTL7, AP1S2, ARHGAP15, B3GALT1, B4GALT6, BCAS3, BFSP1, BHLHE22, C5orf58, C8orf48, CCDC50, CDH19, CHL1, CNIH3, COL20A1, CORO2B, CSPG4, DAGLA, DLX1, EDNRB, EMILIN1, EYA1,
F2R, F2RL2, FAM78B, FOXD3, FREM1, FTMT, GJA3, GNG2, GNG7, HMCN1, HMGA2, HOXD13, IFI16, IGSF11, ITGB3, ITIH5, KIRREL1, LAMA4, LGI4, LHFPL2, LOXL3, LOXL4, MAGEA12, MAGEC1, MAGEC2,
MEGF10, MIA, MIA-RAB4B, MOSMO, MOXD1, MRGPRX3, MYO10, NDST3, NES, NGFR, NID1, OPRPN, OR2V1, OR5I1, PAX3, PCDH7, PCOLCE, PHC2, PLOD3, POLR1B, POLR3G, PRAME, RHOJ, RNF157, RNF175,
S1PR2, SCFD2, SDCBP, SEMA3A, SERPINE2, SH3KBP1, SH3TC2, SHC4, SLC20A1, SLC35B4, SOX10, SOX5, SPRY2, SPRY4, SRGAP2, ST3GAL2, ST3GAL6, STK10, THBS2, TRIB2, TRIM51, TRIM51G, UTS2B, WWTR1, ZC3H13
